GO0060346 bone trabecula formation
Homo sapiens, miEAA, miRWalk GO mature

microRNAs (22):
hsa-miR-186-5p, hsa-miR-204-5p, hsa-miR-149-5p, hsa-miR-29b-3p, hsa-miR-193b-3p, hsa-miR-615-3p, hsa-miR-133a-3p, hsa-miR-484, hsa-miR-218-5p, hsa-miR-29c-3p, hsa-miR-101-3p, hsa-miR-744-5p, hsa-miR-30d-5p, hsa-miR-9-5p, hsa-miR-148b-3p, hsa-miR-423-5p, hsa-miR-92b-3p, hsa-miR-335-5p, hsa-miR-23b-3p, hsa-miR-143-3p, hsa-miR-98-5p, hsa-miR-124-3p
